Organism: Homo sapiens
Source: Human Reference Atlas ASCT+B tables
Organ: allen brain
References: Siletti, Kimberly et al. 2022. "Transcriptomic diversity of cell types across the adult human brain." bioRxiv. https://doi.org/10.1101/2022.10.12.511898; https://doi.org/10.1101/2022.10.12.511898

Gene markers (5):
TRPC6 CTC-535M15.2 SST CTC-340A15.2 VCAN

Cell type: MGE_253, allen brain
Located in: gray matter of forebrain
